establishment of mitotic spindle orientation
Danio rerio, Gene Ontology annotations

A cell cycle process that sets the alignment of mitotic spindle relative to other cellular structures.

Identifier: GO:0000132
Synonyms: establishment of spindle orientation involved in mitotic cell cycle; mitotic spindle orientation; orienting of mitotic spindle
Parent terms: is a establishment of mitotic spindle localization; is a establishment of spindle orientation
Aspect: biological process
Evidence codes: IBA biological aspect of ancestor; IEA electronic annotation; IGI genetic interaction; IMP mutant phenotype; ISS sequence or structural similarity

Genes annotated directly (11):
- vangl2 (VANGL planar cell polarity protein 2): acts upstream of or within, IMP PMID:15254551; IGI with ZFIN:ZDB-MRPHLNO-110614-5, ZFIN:ZDB-MRPHLNO-130117-3 PMID:23213452; IMP PMID:23213452
- wnt11f2 (wnt 11, family member 2): acts upstream of or within, IMP PMID:15254551
- pafah1b1a (platelet-activating factor acetylhydrolase 1b, regulatory subunit 1a): involved in, IEA
- scrib (scribble planar cell polarity protein): acts upstream of or within, IMP PMID:21185191
- hoxb1b (homeobox B1b): acts upstream of or within, IMP PMID:24449840
- spdl1 (spindle apparatus coiled-coil protein 1): involved in, ISS; IBA
- odad3 (outer dynein arm docking complex subunit 3): acts upstream of or within, IGI with ZFIN:ZDB-MRPHLNO-060209-7, ZFIN:ZDB-MRPHLNO-140225-8 PMID:24067530
- pafah1b1b (platelet-activating factor acetylhydrolase 1b, regulatory subunit 1b): involved in, IEA
- ift88 (intraflagellar transport 88 homolog): acts upstream of or within, IMP PMID:21441926; IMP PMID:24095732
- wtip (WT1 interacting protein): acts upstream of or within, IGI with ZFIN:ZDB-MRPHLNO-110614-5, ZFIN:ZDB-MRPHLNO-130117-3 PMID:23213452; IMP PMID:23213452
- prkci (protein kinase C, iota): acts upstream of or within, IMP PMID:11591316

Genes annotated directly: involved in, IBA (4):
numa1, ndel1b, dctn1b, ndel1a
